Organism: Homo sapiens
Source: Probes & Drugs

Targets (6):
- THPO (thrombopoietin): biochemical pActivity 5.2
- CHRM1 (cholinergic receptor muscarinic 1): biochemical pActivity 4.75
- CYP1A2 (cytochrome P450 family 1 subfamily A member 2): biochemical pActivity 4.8
- HIF1A (hypoxia inducible factor 1 subunit alpha): biochemical pActivity 5.0
- NFKB1 (nuclear factor kappa B subunit 1): biochemical pActivity 5.2
- CYP3A4 (cytochrome P450 family 3 subfamily A member 4): biochemical pActivity 5.0

Compound: (R)-MELPHALAN
